Structure: transmedullary neuron Tm3
Species: Drosophila melanogaster
Database: Alliance of Genome Resources curated wild-type expression
Description: Transmedullary narrow field neuron that terminates in lobula layers 1 and 4 with bleb-like terminal arborizations. It has fine arborizations in medulla layers M1, M4, and M5, and has bleb-type arborization in medulla layers M1, M4, M9 and M10 (Morante and Desplan, 2008; Fischbach and Dittrich, 1989). Pre-synaptic terminals are present mainly in medulla layers M9-M10, but also in all other layers where neurites extend laterally (Pankova and Borst, 2017). It receives input from lamina monopolar neuron L1 and L5 and medullary intrinsic neuron Mi1 and it outputs to T4 neurons (Takemura et al., 2013). It seems to be capable of both cholinergic (Pankova & Borst, 2017) and GABAergic (Raghu et al., 2013) neurotransmission.
Identifier: FBbt:00003791
Synonyms: Tm3; Tm3a; transmedullary neuron Tm3a
Parent terms: is a narrow field transmedullary neuron; is a Notch ON hemilineage secondary neuron; is a adult cholinergic neuron; is a adult GABAergic neuron

Genes expressed here (8):
- NetB (Netrin-B): (adult stage, in situ reporter) PMID:22794263
- Rdl (Resistant to dieldrin): (adult stage, transcript expression) PMID:31535971
- vvl (ventral veins lacking): (larval stage, immunohistochemistry) PMID:23783517; (adult stage, in situ reporter) PMID:21303851
- GluClalpha (Glutamate-gated chloride channel subunit alpha): (adult stage, transcript expression) PMID:31535971
- DIP-eta (Dpr-interacting protein eta): (adult stage, in situ reporter) PMID:30467080
- ap (apterous): (adult stage, in situ reporter) PMID:18403201
- DIP-theta (Dpr-interacting protein theta): (adult stage, in situ reporter) PMID:30467080
- ct (cut): (adult stage, immunohistochemistry) PMID:21303851
